protein-containing complex
Macaca mulatta, Gene Ontology annotations

A stable assembly of two or more macromolecules, i.e. proteins, nucleic acids, carbohydrates or lipids, in which at least one component is a protein and the constituent parts function together.

Identifier: GO:0032991
Synonyms: macromolecular complex; macromolecule complex; protein containing complex
Parent terms: is a cellular_component
Child terms with annotated genes: HIR complex (4); condensin complex (8); origin recognition complex (8); gamma-tubulin complex (13); inner kinetochore (14); outer kinetochore (21); Prp19 complex (12); radial spoke (12); radial spoke head (3); polkadots (2); polycystin complex (2); stereocilia ankle link complex (3); MAML1-RBP-Jkappa- ICN1 complex (3); zona pellucida receptor complex (8); collagen trimer (42); DNA replication factor C complex (5); transcription regulator complex (491); hemoglobin complex (7); proteasome regulatory particle (23); eukaryotic translation initiation factor 2 complex (5); eukaryotic translation initiation factor 3 complex (14); eukaryotic translation elongation factor 1 complex (5); nascent polypeptide-associated complex (4); troponin complex (9); muscle thin filament tropomyosin (6); microtubule associated complex (130); Arp2/3 protein complex (12); spectrin (6); cohesin complex (11); F-actin capping protein complex (6); proteasome activator complex (3); proteasome regulatory particle, base subcomplex (14); proteasome regulatory particle, lid subcomplex (7); prefoldin complex (8); myosin complex (57); translation release factor complex (3); proteasome core complex, beta-subunit complex (9); immunoglobulin complex (123); proteasome accessory complex (26); junctional membrane complex (8); intraciliary transport particle (25); intraciliary transport particle A (22); intraciliary transport particle B (18); nucleocytoplasmic transport complex (11); septin complex (13); SCAR complex (11); Ndc80 complex (4); Rad17 RFC-like complex (5); Mis6-Sim4 complex (1); haptoglobin-hemoglobin complex (7); filamentous actin (26); mismatch repair complex (7); piccolo histone acetyltransferase complex (4); protein-DNA complex (185); protein-lipid complex (22); DNA recombinase mediator complex (7); CAF-1 complex (2); TSC1-TSC2 complex (3); BBSome (9); Scrib-APC-beta-catenin complex (2)
Aspect: cellular component
Further genes annotated only to more specific terms: 5035
Evidence codes: IBA biological aspect of ancestor; IEA electronic annotation; ISS sequence or structural similarity

Genes annotated directly (7):
- VCPKMT (valosin containing protein lysine methyltransferase): part of, IEA; IBA
- JAG2 (jagged canonical Notch ligand 2): part of, IBA
- IFT80 (intraflagellar transport 80): is active in, IEA
- ALB (albumin): part of, IEA; ISS
- SOD1 (superoxide dismutase 1): part of, IEA; ISS
- HSP90AB1 (heat shock protein 90 alpha family class B member 1): part of, IEA; IBA
- SOX9 (SRY-box transcription factor 9): part of, IEA; ISS

Genes annotated directly: part of, IEA (545):
TGM3, LHX1, PRKN, FOXO3, DGKI, ZNF703, COMMD10, CDCA8, UBE2D1, ITPR1, WASF1, CASP8, HCFC1, HSPH1, CDC42, SAC3D1, RAB11A, SNCA, ESAM, CHAF1A, ARHGEF2, CD19, MTMR9, MBD3, DAZL,
ADSL, KMT2E, SNX17, IPO4, DMD, RIC1, POLG, BECN1, COPS2, MALT1, STIP1, DPH3, IKZF4, COMMD7, PARP1, CCND3, ZC3H12A, SKIL, RARA, SLC7A1, SCP2, PDHA1, VPS35L, CAV2, UTRN,
TMEM102, PSMG4, RBM39, NPHS2, CXADR, LY6G5C, CTU2, BCL10, TMEM147, RGS11, AKAP10, CARD9, PDGFRA, PKN2, ACTA2, XPO6, PRKDC, VPS26C, SNX4, ATXN1, SNTB1, CNST, ERCC6L2, CAPN3, GGA3,
ARHGAP33, PGLYRP3, BLM, UBXN6, RBBP6, LSM4, SMAD7, PEX5, COQ5, PEX11A, ATF4, FRMPD1, TFCP2, EIF3E, GRWD1, COL6A1, COPS7A, UBA3, FBXO7, PSMD3, SLC41A1, SSBP3, RYR1, ADGRV1, PPM1E,
PRDX3, GOLT1B, QARS1, UGGT1, ABL1, TTN, RYR2, PGLYRP4, UFL1, SH3GLB1, CAMKMT, OTX2, LOC709083, CITED2, MIER2, KIF24, AKAP7, RIPK1, KIN, PEX3, ARK2C, ACVR2B, CISD2, CALM3, MIER1,
NR3C1, OGT, HOXA11, RASSF2, UVRAG, STK4, PTPN11, DAZAP2, ALK, MYH9, PPP5C, NEK6, COMMD5, TRPS1, UBR5, RPL5, UBQLN1, APAF1, SPINLW1, TSC1, ASF1B, LOC706568, PALB2, PXK, PSEN2,
HTRA2, POLRMT, CTDP1, SRRT, CD69, P4HB, COPS3, TAF4, LENG8, ALS2, IKBKG, FKBP8, ERLIN2, WASF2, UBE2D2, SKI, AICDA, SMAD6, EIF3M, CAVIN3, EP300, PTPN1, EIF3L, RAD54L, NPPC,
ITGB3, COL6A2, VCP, MAPK6, ANKRA2, PSMD8, RCC1, DENR, KIF11, MAGED1, RAD51, AMFR, ATG5, UBE2N, MEF2C, NCOR1, CTNNB1, KHDRBS3, EPS8L2, PPIA, LTF, PEX14, CD9, ARF1, NPR3,
DTX3L, BRCA2, ASF1A, SLC51A, TBX5, FYB1, EZR, TP53, CCDC22, NAT9, VCL, TOP2A, ARHGAP29, ATP1A1, MYO5B, RFTN1, PYHIN1, GIGYF2, PRKAR1A, PRAM1, ERLIN1, EIF3A, QTRT2, NPPA, KAT2B,
TRPC4, COMMD2, HIF1A, CLTC, ARL6, CLSTN1, EGFR, PARP9, PLCB1, BCL2, E2F1, NCOA3, KDM1A, TRMT112, CHD4, FIS1, FERRY3, ZBTB16, CAVIN1, NCOA1, COMMD8, RAD52, MDM2, SPATS2L, PHB2,
PAK1, OLFM4, MYC, ETFBKMT, IKZF5, PLCB3, CHAF1B, DPH2, LOC712324, RNF220, TSFM, CCDC93, CFTR, NCLN, ZC4H2, LOC699342, DYRK2, CTNNBIP1, CXCR4, PSMD13, METTL18, LAPTM5, GNAT3, SPTB, GGA1,
VSIG4, ERCC8, NPM1, HSPA5, KRIT1, AKAP6, METTL22, FEN1, ZMPSTE24, CBX5, GPN3, EXOG, CEP76, F2RL2, MFF, PCID2, GIGYF1, RAB3GAP1, OCLN, VPS72, GPSM2, CEP290, STT3B, BTBD1, TES,
ID2, STRA6, RABEP1, SSX2IP, TRIAP1, PSEN1, PRKAR2A, NDN, ZC3H18, MAP3K5, STAP1, MCM3AP, SIGLEC15, TRAF6, OXA1L, C1QTNF2, RAD51AP1, CDX2, RAD23A, ZBTB17, SNTB2, COQ4, COMMD6, SMAD5, COMMD1,
CNNM4, STAT1, POLB, MEN1, ANKRD1, PSMD6, C3, B4GALT1, SIN3A, CDK8, KEAP1, KLC2, KIF5B, RGP1, CORO1A, CRK, C1QL2, AKT1, HMGB2, METTL23, OGG1, USP7, DDX20, XIAP, NAE1,
SUGT1, RAB7A, CEP97, NPPB, PARD3B, HIRA, DAZAP1, HNF1A, KLK3, MIER3, ACTN4, RIPK2, STX2, CLU, BCKDHB, HDAC1, TLE6, GCH1, CLEC12B, MYSM1, PRELID1, TFAM, PTPN6, NKX2-5, HTT,
CARD16, PPIE, LOC718942, HSP90B1, MBP, RBM17, CFAP263, LOC707949, PCF11, WIPI2, PCM1, GDF11, NCSTN, TRA2B, SMAD2, CD44, EPB41, NASP, PCP4, CAT, DFFA, HNRNPU, MAPKAPK5, TANK, CD74,
HDAC2, LTBP1, HDAC6, SLC12A7, SEM1, DUSP29, STK3, CDK5RAP3, NUFIP1, COX11, HSF1, TBP, SNX2, ACTL7A, PTN, COMP, HES1, COPS4, XRCC6, LDB1, ATG12, IRAK1, AMELX, ERN1, RNF168,
SNU13, RBM10, CLNK, RAB3GAP2, NFE2L1, NUMA1, F11R, XRCC5, ACTB, PSMD11, HAT1, RELB, MED20, PECAM1, IKZF1, CARD18, WARS1, BCR, DNAJC19, CGNL1, INCENP, STAU1, CIC, SIRT3, RFC3,
PYCARD, RADIL, BMP2, ZFYVE9, TAF6, C1QTNF6, DTNA, DHX9, BCL3, DCTN1, CHD8, CDKN1A, MPP4, PEX11G, NOD2, EMC1, HAND2, TRIP4, DOT1L, CLDN1, HNRNPAB, CRYAB, PDSS2, COPS7B, PLEKHA2,
PSMG3, VPS29, NEDD4, EEF1AKMT3, SKIC8, MITF, HMGCL, SYK, BMP6, DFFB, QTRT1, ITCH, CASP4, VRK2, AXIN1, GPX4, PDSS1, CLDN3, AHR, CNTFR, CASP9, KIF5C, CUL4B, AR, INSC,
DDB1, CCP110, PADI4, PLPBP, PCGF6, CKAP5, NEK2, CCM2, BSND, FAM186B, USP10, UGGT2, SRCAP, HEMK2, TOLLIP, NCOR2, GRB10, DESI1, NCOA2, SALL4, BRCA1, SMAD1, ESR1, UBQLN4, ACR,
SIRT1, KPNB1, PKN1, CFHR5, F7HJH1, DNM1L, PEX11B, EIF3K, TRIM28, RETREG3, SNX1, HYPK, SASH1, CIRSR, KHDRBS1, PALS1, CRYAA, METTL21C, ILDR1, XPO1

Genes annotated directly: part of, IBA; IEA (10):
- METTL21A (methyltransferase 21A, HSPA lysine)
- CRB1 (crumbs cell polarity complex component 1)
- KHDC3L (KH domain containing 3 like, subcortical maternal complex member)
- CRB2 (crumbs cell polarity complex component 2)
- SLC51B (SLC51 subunit beta)
- RAD51AP2 (RAD51 associated protein 2)
- EEF2KMT (eukaryotic elongation factor 2 lysine methyltransferase)
- HSP90AA1 (heat shock protein 90 alpha family class A member 1)
- LY6G6C (lymphocyte antigen 6 family member G6C)
- OOEP (oocyte expressed protein)

Genes annotated directly: part of, ISS (4):
CRTAP, KIR2DS4, PPIB, PPM1F
